Organism: Homo sapiens
Source: Harmonizome dataset GO Biological Process Annotations 2015
Set type: biological process

Genes (286):
BAMBI, HHEX, TRABD2B, GLI1, WIF1, PSMD14, TSKU, SOX17, NOG, RBX1, PSMC2, GSK3A, TRABD2A, FRAT1, FGF9, WNT9A, PSMD4, LRP4, SOX10, KLHL12, FZD6, GLI3, TLE2, DACT3, TNKS2,
SCYL2, VANGL2, LGR5, WNT1, RACK1, GREM1, WNT10B, GPC3, STK3, AXIN1, ROR2, SKI, MDFI, KREMEN2, RSPO4, PSMB11, WWTR1, PLPP3, STK4, WNT11, DKK1, PSMB10, SOX7, RSPO3, ANKRD6,
RNF146, LGR4, PSMD12, NKD1, NPHP3, UBA52, TLE5, PSMD13, JUP, ZNRF3, ZRANB1, APC2, SRC, PSMA4, SFRP4, SDHAF2, LRP1, DDIT3, MESP1, SNX3, BARX1, TCF7L1, PSMB3, CITED1, BMAL1,
RSPO1, WNT2, EGR1, TMEM198, RBPJ, RPS27A, PSMF1, PSMA7, DAPK3, CDH2, RNF220, PSME4, PSMD2, KANK1, PSMC3, YAP1, LATS1, WWOX, NKX2-5, PSMA6, ISL1, PSMA1, SENP2, SULF2, SOST,
GRB10, CDH1, PSMA2, NLE1, PSMD3, FRZB, TERT, FOXO1, APCDD1, SFRP1, MAPK14, CSNK1D, DKK2, MAD2L2, LGR6, RNF43, ATP6V1C2, LATS2, PSMB2, HMGXB4, SULF1, DRAXIN, BMP2, TSC2, IFT20,
GSC, FZD1, TAX1BP3, PSMD5, PSMD1, FOXL1, UBC, HNF1B, MDFIC, HDAC2, PSMD7, FZD5, UBB, TBX18, MLLT3, MCC, DVL3, ASPM, ATP6AP2, MBD2, PSMD6, WNT2B, NPHP4, SMARCA4, SIAH2,
CYLD, PPM1A, ITGA3, SPIN1, APC, AXIN2, LIMD1, MACF1, DAB2IP, PSMB4, CTHRC1, LRP6, EMD, FGFR2, ZEB2, PSMC5, SHH, EDA, DVL2, DACT1, PSMD10, SOX9, PSMB6, CTDNEP1, TCF7L2,
PSMA5, CBY1, DISC1, CAPRIN2, CCND1, PSMC1, WNT4, FZD2, NLK, ZBED3, PSMA8, NRARP, PSMC6, PSMB9, CSNK2A1, DKK3, SMURF2, CHD8, SOX2, SIX3, CTNND1, CTNNBIP1, CUL3, CER1, HECW1,
SMAD3, SALL1, STK11, PPP2R1A, PSME1, PSMD8, PSMC4, FGFR3, CCNY, WNT5B, SOX4, MED12, PRICKLE1, FUZ, AMER1, SOSTDC1, COL1A1, GSK3B, WNT3A, ABL2, RSPO2, TNKS, LECT2, PTPRO, PSMB1,
PFDN5, DVL1, ZNF703, TMEM237, SFRP2, DEPDC1B, INVS, WNT8B, CAV1, GPRC5B, NFKB1, ABL1, USP34, PSMA3, FGF10, BICC1, ILK, PSME2, G3BP1, WNT8A, PPP2CA, UBR5, LEF1, FOXO3, PSMD11,
TLR2, HIC1, PSMB7, RAPGEF1, CSNK1A1, SNAI2, LZTS2, SFRP5, FRAT2, WLS, DIXDC1, PSMB5, XIAP, CDC73, DKK4, LRP5, TRPM4, NOTCH1, ATP6V0C, CDK14, WNT5A, TLE1, DLX5, CSNK1G2, AMER2,
KREMEN1, CTNNB1, PSMB8, PSME3, PSMD9, IFT80, BIRC8, WNT7A, NXN, NKD2, DAB2

Gene set: regulation of wnt signaling pathway
Any process that modulates the frequency, rate or extent of the activity of the Wnt signal transduction pathway. (Gene Ontology, GO_0030111)
Link: http://amigo.geneontology.org/amigo/term/GO:0030111
